Organism: Nakaseomyces glabratus CBS 138
Source: Gene Ontology annotations
Aspect: biological process
Evidence codes: IEA electronic annotation

Genes annotated directly (1):
- CAGL0I09064g: acts upstream of or within, IEA

Further genes annotated to more specific terms (4):
CAGL0E05720g, CAGL0D04620g, CAGL0H07535g, CAGL0J11638g

GO term: response to mitotic cell cycle spindle assembly checkpoint signaling
A process that occurs in response to signals generated as a result of mitotic cell cycle spindle assembly checkpoint signaling.
Identifier: GO:0072479
Synonyms: mitotic cell cycle spindle assembly checkpoint effector process; response to signal involved in mitotic cell cycle spindle assembly checkpoint
Parent terms: is a response to mitotic spindle checkpoint signaling; is a response to spindle assembly checkpoint signaling
Child terms with annotated genes: positive regulation of mitotic sister chromatid biorientation (5)
